# PRKD2 human kinase ARCHS4 coexpression

Organism: Homo sapiens
Source: Enrichr library ARCHS4 Kinases Coexp
Set type: genes whose expression correlates most with the named gene across public RNA-seq samples
Resource: http://amp.pharm.mssm.edu/archs4

Genes (299):
KLF13, STK10, GNAI2, FAM53B, RNF44, FCGR3A, PPM1M, DENND1C, CYBC1, ADCY7, IL17RA, GMIP, R3HDM4, LITAF, PITPNM1, HRH2, RNPEPL1, CXCR2, MKNK2, CXCR1, HCLS1, CRTC2, EVI2B, CYTH1, ZBP1,
ALOX5, LRP10, ABCA7, LCP1, STK40, WAS, CORO7, SECTM1, ITGB2, S1PR4, MAP3K11, LILRB3, FGR, SIRPB1, HLA-A, DYSF, ARHGAP27, HDAC10, TCIRG1, ZAP70, LFNG, MEFV, MYO1G, GNB2, MYO1F,
SIGLEC14, CORO1A, ADGRG3, RGL2, OR52K3P, MMP25, RP11-564A8.8, SMAP2, NLRC5, TRABD, ICAM3, MYD88, UNC93B1, BTN3A1, ADGRE3, STAT5B, HELZ2, FPR2, PTPN6, RP4-669L17.8, ADAM8, SH3BP2, ARHGAP4, TGFB1, PTK2B,
CTDSP1, MED15, STAT6, KDM6B, MX2, SHKBP1, RP11-34P13.15, ITGAX, GIMAP8, IL16, YPEL3, ANKRD13D, DPEP2, NOP53, CEACAM3, THEMIS2, MNDA, RAB43, RASSF5, BTN3A3, TRAPPC14, UBALD2, CYBA, IFITM2, LENG8,
LILRA2, PARVG, TRANK1, CYTH4, LAPTM5, UBA7, HCK, TEPSIN, ADGRE5, MBD6, MARK2, ABHD17A, HDAC7, PGGHG, DOK3, EML3, MBOAT7, ZNF467, NFAM1, PPP6R1, ATG2A, ARHGAP25, TYMP, SASH3, WDTC1,
DEF6, SIPA1, DOCK8, FMNL1, COTL1, ABTB1, MAP3K3, TAGAP, CNN2, PXN, RASAL3, FRAT1, AC018755.18, FFAR2, CDC42SE1, CTD-2207O23.3, AP5B1, RNF166, HLA-B, FCGR3B, XPO6, CSF3R, LRCH4, SH3BP1, PHOSPHO1,
FLOT2, SYTL1, CCR3, PBXIP1, NCF2, RIN3, DHX34, SELL, CCDC88C, PPP1R9B, SAP25, APBB1IP, ARAP1, KDM4B, IL4R, ZBTB7B, PSD4, GLT1D1, UNC13D, DENND4B, APOBEC3A, DENND3, ARHGEF18, EVL, C11orf21,
ARRB2, TAP2, HLA-E, RPS6KA1, SELPLG, FBRS, NCF1B, HLA-C, RARA, IRF7, P2RY13, GRK6, BCL6, TBC1D10C, IMPDH1, MSRB1, SLC12A9, DCAF15, TXNIP, TYK2, AKNA, ITGAL, PIK3CD, ZYX, MICAL1,
RGS14, CARD11, NLRP1, GPSM3, FLI1, IRF1, PARP10, TNFRSF1B, STXBP2, PRKCD, SPI1, SUN2, SEPTIN9, KLF2, CSNK1G2, GIMAP1-GIMAP5, DNM2, MOB3A, IRF9, ATP2A3, TRIM25, NBEAL2, NADK, FRAT2, VASP,
PSTPIP1, TAP1, CLASRP, LIMD2, MYO9B, ARHGEF1, RAC2, FAM157A, NCF4, RNASET2, EHBP1L1, CSK, RP11-206L10.2, RASGRP4, PACS1, SIRPB2, GAK, LLNLF-173C4.2, JAK3, ARHGAP9, PLCB2, LYN, CFP, CSF2RB, ZNF865,
GSDMD, JAML, ZDHHC18, ACAP1, FKBP8, SH2D3C, RGS19, TNFRSF14, TMC8, NCF1C, SIGLEC5, RASGRP2, SEMA4D, LILRA6, FPR1, TFEB, FGD3, TMEM259, NOD2, NCF1, OGFR, KIAA0040, TNFRSF10C, ARHGAP30, GRK2,
PBX2, CCDC88B, PPP1R18, MED25, PREX1, RIPOR2, INPP5D, VSIR, BCL3, SBNO2, FAM78A, ATG16L2, LSP1, LRRC25, MLLT6, C19orf38, WIPF1, CARMIL2, PRMT2IP, ZNF276, TMC6, EFHD2, RCSD1, CD37
